Organism: Homo sapiens
Source: Enrichr library DisGeNET
Set type: genes associated with a disease
Resource: https://www.disgenet.org

Genes (16):
IL4 NR1I2 TGFB1 TSLP C20orf181 SLC52A1 CSF2 TLR9 PLG TLR2 PRAP1 PLAU F2RL1 SMAD2 SERPINE1 IL5

Gene list: Keratoconjunctivitis, Vernal
